Organism: Homo sapiens
Source: Human Phenotype Ontology gene annotations
Further genes annotated only to more specific terms: 421

Genes with this phenotype in their diseases (6):
- AIP (AHR interacting HSP90 co-chaperone): Acromegaly (ORPHA:963, occasional)
- COL1A1 (collagen type I alpha 1 chain): Classical Ehlers-Danlos syndrome (ORPHA:287, occasional)
- COL5A1 (collagen type V alpha 1 chain): Classical Ehlers-Danlos syndrome (ORPHA:287, occasional)
- COL5A2 (collagen type V alpha 2 chain): Classical Ehlers-Danlos syndrome (ORPHA:287, occasional)
- GPR101 (G protein-coupled receptor 101): Acromegaly (ORPHA:963, occasional)
- PLXND1 (plexin D1): Common arterial trunk (ORPHA:3384, very frequent)

Phenotype: Abnormal heart valve physiology
Any functional abnormality of a cardiac valve.
Identifier: HP:0031653
Parent terms: is a Abnormal cardiovascular system physiology
Child terms with annotated genes: Abnormal atrioventricular valve physiology (231); Abnormal aortic valve physiology (193); Abnormal pulmonary valve physiology (181)
